Alkuraya-Kucinskas syndrome
Xenopus laevis, Alliance of Genome Resources disease annotations

A syndrome characterized by arthrogryposis, cerebral parenchymal underdevelopment, clubfoot, and global developmental delay with severe cases being incompatible with life that has material basis in homozygous or compound heterozygous mutation in the KIAA1109 gene on chromosome 4q27.

Identifier: DOID:0111555
Synonyms: ALKKUCS
Parent terms: is a autosomal recessive disease; is a syndrome; is a Neurodevelopmental Disorders
Evidence codes: IEA electronic annotation

Associated genes (1):
- bltp1.L (bridge-like lipid transfer protein family member 1 L homeolog): implicated via orthology, IEA based on BLTP1 (Hsa)
